# TF1

Organism: Homo sapiens
Source: Harmonizome dataset DepMap CRISPR Gene Dependency
Set type: cell line
Association: gene-cell line associations by sensitivity of cell line to gene knockdown
Measurement: relative cell proliferation

Genes (726):
GAB3 JAK2 PHF14 CSF2RB MYLIP GFI1B GATA1 SMKR1 CACHD1 GSE1 ETV6 HES1 CCAR2 LMO2 WT1 DYNLT2B ZSCAN2 OR4E2 EID1 GOLGA7 ZNF326 KCNK5 SOCS1 FZD8 AXIN1
DMXL1 SPRED3 MICAL3 LRRC8D CD300LB CFAP161 TRABD2B CSGALNACT1 CCDC184 SPI1 ZFPM1 KRT80 TRIM26 RDH8 CBFA2T3 C1QL4 MINK1 HDAC7 RELCH MEF2C PRICKLE1 EVL SEC24C DYNC1LI1 LALBA
SND1 FAM117A REX1BD FBXW7 GCC1 SHFL TMED3 MYLK2 EPG5 ODAD3 USP14 IL9 ANKLE1 IGFLR1 OR10AD1 ETV2 AQP2 RUNX1 THEM4 FAM186B TXLNA MRTFA KATNAL1 FAM186A ZBTB7C
HOXB13 CPT2 E2F8 STOML1 GATA2 FXYD1 PDLIM1 POLL KLHL41 THAP3 MPZ MACROH2A1 ZNF592 PIWIL3 TCF20 PLCD1 CALCA PTPN21 C6orf141 NTN3 KCTD5 SOX12 FJX1 SNX33 SLC1A5
TLCD3B SNX22 USF2 IDS ZSWIM5 LANCL3 NFE2 CCDC83 PLD1 SPN CSAG1 STMN1 GDF1 TIE1 HP1BP3 DAND5 KRT4 GANAB MMACHC CC2D1B SMAGP KDM5A IGSF5 TSPAN1 MEOX1
PSME4 ZMIZ1 FAM171A1 CMTM4 TMEM106C ANGPTL6 PRDM12 NAA80 PURB USP50 TLR9 SLC7A14 CPN2 SLC27A1 TSPAN33 ATG10 TSKS DAZAP2 COQ9 SCRN3 PEX5 AADACL3 TROAP COX4I2 CDH5
LAP3 ZNF653 PBRM1 WNT1 ZFYVE9 FNBP1 CATSPERG KCNA7 PEAK3 PATZ1 CCNE1 DNAJC14 DPYS XXYLT1 DENND11 SPTA1 MROH6 ID1 SLC4A8 OR10R2 UBN2 TPBGL TMEM65 ZFYVE19 LYPD5
DAG1 TMEM161A RNLS BLM ADNP PHIP LETMD1 DUSP12 OR2F2 SDR16C5 POU6F1 DHX40 NDEL1 CSAD ANP32B MON2 SYCE2 PSMD5 UNG CDNF LIMA1 MAGEF1 NT5DC2 TPPP3 TMEM218
RAG1 OIT3 FLI1 BCDIN3D BEST1 STARD3 HEBP2 SAYSD1 CEP57 LRFN3 UBE2E2 IL22 FCHO1 SLC9A5 SETX SNCG OGFR LRRC75B LGI4 GPIHBP1 BRCC3 OR1Q1 CDH15 FBXW4 PAGR1
PIGP FGFBP3 CHRNB2 PHF6 DRAXIN NIT1 ABHD1 PTHLH NANOS1 PEX12 DUSP13B RBM34 PLIN2 DLX2 NCAN SHC4 APRT CNEP1R1 HRG PTCRA PEX10 CARMIL3 IFRD2 TTLL9 GPR150
ZNF281 EML5 RELT SLC35E3 CACNA1F CHMP4C SELP ZC3HAV1 KCNH3 APIP PICALM FNIP2 CA6 ACTRT3 SLC6A20 CAVIN2 SCD5 EHHADH RRAD CREG2 TSPYL4 PRKCSH DYNLT1 ZNF641 EMC8
SHC1 ACTR5 ASIC1 SLC19A1 CES5A TBXAS1 PLA2G12A PIMREG ABCD1 RIF1 PI4K2A TRMO SGSM1 SLC25A11 LYSET NPPA TRNP1 ANKRD13C DHRS4L2 PCDHGA10 SATB1 AQP6 PRSS1 SOS1 KCNJ6
HAPLN4 MYB CLDN16 PBX2 ZMYM5 DCAF15 IL22RA1 RBM33 FPR2 VDR HSD17B4 SIK1 ZNF646 RASL12 RAVER2 SCAF11 WNT16 HHEX TMEM53 OPN4 KCNJ3 ARID4B GREM1 THEM6 MUC20
ANGEL2 METTL23 TNRC6C CDKN2C C19orf44 STEAP3 TNS2 LCN15 SLC26A6 CREG1 GNPNAT1 OR10G2 HLCS ANGPTL8 PAX4 MTF1 LRRC34 UVSSA WWP1 SZT2 INSL3 TMEM266 TMEM116 ZNF69 UNC13D
RIT1 UBR2 RPRML ELAC1 MAPKAPK5 SLC2A8 HELZ2 MBOAT7 AGO2 IFT122 AP1M1 CPLANE2 TWF2 CDH23 CARD16 ATF1 ZSCAN1 ATAD2B NCOR1 WRAP73 EMSY SIK3 SLCO5A1 CEP68 HAAO
PADI3 APOBEC2 TMT1A OGA ATPSCKMT HID1 ZFP36L2 HECA MINDY3 PDCD6 IFIT3 VCAN MAF1 SLC25A29 PRMT7 LDB1 MTR IFT56 ANAPC7 CRYGC SNX3 DXO RNF123 ZNF408 PSAPL1
BRMS1 IER3IP1 FAM3A KLF1 CRTAC1 FBXL2 ALMS1 RPUSD3 BSCL2 LRP10 DERL2 ATG12 CBFB CYP26A1 S100A3 RNF31 CATSPERE ZNF521 CD52 OR1L3 GNPTG FATE1 AK2 PIAS1 RHOH
UBE2K FAM43A ITGA8 CBY2 GATD1 BASP1 TRABD2A RAB11A TXNDC12 ZEB2 SOCS5 NINJ2 GOLGA3 NMNAT2 DTWD2 CACNA1D RALY MED25 CCDC144A SMLR1 BSG TTC22 NKAIN1 PABIR1 TMEM151A
MTMR1 WDTC1 APC CNN1 STAB2 PIEZO1 PHAF1 GNAI2 PHF1 MIIP DCDC2B ASTL RCOR1 GOLGA2 SLC7A1 LUC7L2 EPAS1 PRDM5 CPEB1 AKAP12 XRCC1 ASB8 EDN2 FAM76B SLC44A2
CORO2B DDRGK1 PCM1 SLC35E1 COL11A1 BLCAP NBEAL1 PAXIP1 C1orf21 KEAP1 DRG1 UNC93A RSRC2 ZNF384 IL12RB1 SLC20A1 KCNK1 CATSPER4 GPR37 CHTOP CACNB3 PRAM1 PRODH2 RMI2 BCAP31
LAMA1 PCYOX1L CNIH4 USP24 PIP4K2B FOXS1 DIPK1B RAP1GAP ZNF469 MAFA TNFRSF18 MAP2K2 APOLD1 OR1D5 CHRD FFAR1 SPEN KCTD15 SCAI KHDC4 TIMM17A TMEM216 TNRC6B NME8 IFT140
S100Z CTH GLT8D1 ZMYND8 CIRSR ATP6V0A1 SHOC2 E2F3 MED23 AMBP CHTF18 IPMK SLF2 MAPK6 CCDC28B DIS3L ASZ1 CMIP ACTA2 CACNG6 KLF7 TRAF1 SETD5 RSRP1 SLC27A2
WIF1 ATP8A1 EEIG2 TTC31 RGS3 TNFRSF1B SYNCRIP SLC38A2 DSCC1 CLPB DCUN1D1 FUT4 MEAK7 CFAP206 TADA2B BRD7 SLC25A20 MAP7 EIF2AK4 CXCL9 SIVA1 MNT SLC38A7 SREBF1 FAM107A
RABIF ITGA7 ZNF532 SPATA2L DDIT4 RASIP1 LRRC73 LIF COL7A1 SYT3 EGF NMNAT1 SWSAP1 UBE2A TMEM208 OCSTAMP ATRAID INKA1 H3C4 VPS29 PEX13 ZNF507 UBE2G1 EDARADD CDC25A
GZMH PPIF AMIGO2 PEX6 GNB4 NRAS SIPA1L2 BRAF DVL2 P4HB NOCT PPIB CHKA NME1 GRID1 RIPK3 MUTYH SSTR4 CRACR2B CEP350 SDHA POFUT4 DLD DDN GNG5
GYPC SALL2 UCP2 PODN DGKD CPAMD8 FGF5 WDR6 SPATA33 PPP4R3A STAG2 SLC51B CDS2 SLC1A2 CCDC61 CCNC SPIC TNFRSF10B ENPEP LMTK2 FNDC1 SNTB2 ARL5C TSPYL5 FBXW5
OSBPL7 ZBTB22 DAGLA MMGT1 TPCN1 ASPM PNRC2 MXI1 AP1G1 BRK1 TMX2 ADAMTS20 TKTL1 FIS1 PODNL1 QSOX1 SORL1 KIF27 PILRB CHCHD3 SETD1B PEX1 P4HTM PAOX SYT11
RETN USP3 MGAT3 PVRIG CDK15 CRACDL ARPP19 JAKMIP3 SOX15 BAIAP2 ALG10 KIFBP LRRC8B DHODH PDK3 WDR87 ERG H3C10 DNAJC22 SLC2A13 PDHA2 TNF SEZ6L DBP MAN1C1
HEMK1 PMM2 PQBP1 ACD SERAC1 CLU SHB GCN1 CNOT2 PRRC2A GNAT2 APLP1 PKNOX1 NUP42 OR51F2 EGR4 ZZEF1 DKKL1 MORF4L2 PARL CSDE1 MYG1 NISCH CD163L1 HOXA6
CUEDC2

Link: https://depmap.org/portal/cell_line/ACH-000387
